Transcription factor: ZNF358 (zinc finger protein 358)
Species: Homo sapiens
Database: ChEA3 tissue library, skin
Content: genes co-expressed with the factor in samples of this tissue

Co-expressed genes (300):
SORBS3, GRINA, NUCB1, LRP3, BTBD2, ZDHHC1, ST6GALNAC6, MAP2K2, WIZ, FKBP8, B4GALT2, ZNF865, CCDC106, TLE5, MAF1, CTDNEP1, MGAT4B, ZBTB45, UBXN6, TFE3, SSBP4, SELENON, NSMF, SDF4, CYB5R3,
VEGFB, AKT1S1, CDIPT, TADA3, TMEM129, TMUB1, BAX, PIK3R2, MLLT1, UBTD1, MTSS2, CSNK1G2, LMF2, USF2, AP2A1, SCAMP4, GNB2, TSPAN4, EPN1, PIP5K1C, ARHGDIA, SCYL1, CD81, ELK1, TSC22D4,
KCTD17, GPR137, HSF1, TMEM184B, SIX5, RFNG, MED16, EVA1B, GPAA1, PGAP6, RAB5C, FASTK, RAB11B, PSKH1, EVI5L, PGLS, PLPPR2, GJD3, RTL8C, FAM89B, NAGLU, CUEDC1, BRI3, TNFSF12, TRIR,
CORO1B, MYPOP, SLC39A13, SHISA5, MBD3, RAB1B, SLC2A4RG, SCAF1, CAPNS1, FAM234A, PRKACA, FBXW5, MAPK7, TCEA2, TRAF7, RIN3, SHISA4, ZYX, CDC42EP5, PLD3, SZRD1, TBC1D17, CD151, CIZ1, MZT2B,
ABL1, TMEM240, CTDSP1, GNAI2, GRN, SGTA, ZNF777, ARSA, LRFN4, CRTAP, RAB3IL1, URM1, ATF5, PNPLA6, TBKBP1, SUMO3, PPDPF, CLIP2, STARD3, JMJD8, LZTS2, TMEM250, PKN1, PTMS, RAB11FIP3,
LY6E, ZNF787, CHPF, LOXL1, SNAPC2, G6PD, LRP10, ZNF205, MXRA7, TSPAN17, SCAND1, GNA11, STUB1, TAF6, CERCAM, SLC25A6, PNPLA2, MPG, SHARPIN, AKT1, SHKBP1, RTN2, HOMER3, PEA15, PCDHGC3,
STK11, WDTC1, BAD, PCBP4, SCARF2, CENPB, MAPKAPK2, CDK16, MAPK3, COPE, DYRK1B, NME4, CDC42EP1, RELA, CALM3, UBALD1, TMEM115, DPP7, PPP1R9B, ADGRA2, DAP, RBM42, PPP1R12C, PLEKHM2, SLC38A10,
MEGF8, MADCAM1, NELFB, CLPTM1, GFER, ERGIC1, MAP1LC3A, NFATC4, MXD4, SYDE1, MGAT1, INF2, DMPK, VASN, RRAS, TP53I13, STX5, FAAP100, ZNF219, COL6A2, TWF2, CCDC85B, IMPDH1, ZNF428, UBE2J2,
FAM174C, PTPA, MRC2, ZER1, SLC25A23, DAPK3, SF3A2, MCRIP1, ZBTB47, NICOL1, C8orf82, TSR3, PRR7, ARHGEF25, PPP1R14B, CD276, MAN2B1, CARM1, GPX1, LMAN2, ZNF653, CAVIN3, PLBD2, RANBP3, GAA,
RABAC1, SPATA20, IRF2BP1, ATP6V0C, PLXNB2, RPL28, TNFRSF1A, TRIM8, CTB-50L17.10, ZNF837, SLC4A2, TRIP6, TGFB1, FTH1, GSK3A, FLOT1, NFKBIL1, EMILIN1, MYDGF, RING1, NLGN2, LRRC73, PACS1, GLIS2, PEX10,
COL6A1, PTK7, TAB1, LAMP1, MED25, MARVELD1, PELI3, GNA12, RABL6, MAN1B1, PCGF2, FAM20C, CHCHD10, OGFR, KDELR1, AC018755.16, LAMB2, MLST8, TRIOBP, RNPEPL1, SRM, PLOD3, CIC, CHMP1A, EHD2,
ABHD8, INO80E, A4GALT, ENTREP3, ZC3H7B, LRFN3, PHF1, TMEM198, INTS15, GTPBP6, IDUA, PTOV1, ZNF579, PRKCSH, MTCH1, P4HB, GAS6, REXO1, LSS, NADK, FNDC4, SMPD1, C11orf68, MAZ, HM13
